# PMC5189935-pmed.1002201.s013.xlsx-HR HER2- Deletion-1P36 22 ERBB2

Organism: Homo sapiens
Source: Enrichr library Rummagene kinases
Set type: gene sets mined from supplementary tables of open-access papers
Resource: https://rummagene.com/

Genes (18):
CENPS, CENPS-CORT, CLSTN1, CORT, CTNNBIP1, DFFA, H6PD, KIF1B, LZIC, NMNAT1, PEX14, PGD, PIK3CD, RBP7, SLC25A33, SPSB1, TMEM201, UBE4B

Study: PMC5189935
